# liver morphogenesis (GO:0072576)

Organism: Mus musculus
Source: miEAA, GO Annotations indirect mature

microRNAs (23):
mmu-miR-466f-3p mmu-miR-19a-3p mmu-miR-466m-5p mmu-miR-875-3p mmu-miR-24-3p mmu-miR-466k mmu-miR-324-3p mmu-miR-466d-5p mmu-miR-466h-5p mmu-miR-679-3p mmu-miR-19b-3p mmu-miR-466i-5p mmu-miR-374b-5p mmu-miR-344d-3p mmu-miR-369-3p mmu-miR-1931 mmu-miR-467f mmu-miR-466l-5p mmu-miR-669m-5p mmu-miR-466n-5p mmu-miR-466j mmu-miR-410-3p mmu-miR-344e-3p
